Compound: stavudine
Species: Homo sapiens
Database: DSigDB
Evidence: approved drug, PubChem bioassay activity

Targets (7):
- CYP2C9 (cytochrome P450 family 2 subfamily C member 9)
- MRGPRX1 (MAS related GPR family member X1)
- NR2F2 (nuclear receptor subfamily 2 group F member 2)
- CYP2D6 (cytochrome P450 family 2 subfamily D member 6 (gene/pseudogene))
- CYP1A2 (cytochrome P450 family 1 subfamily A member 2)
- CYP2C19 (cytochrome P450 family 2 subfamily C member 19)
- CYP3A4 (cytochrome P450 family 3 subfamily A member 4)
